# Human papillomavirus type 96 E6

Organism: Homo sapiens
Source: Enrichr library Virus-Host PPI P-HIPSTer 2020
Set type: human proteins that interact, or are predicted to interact, with a virus or viral protein
Resource: http://phipster.org/

Genes (13):
YWHAB, BAG3, GRB2, YWHAZ, SRC, YWHAG, BRCA1, STAT3, YWHAE, SFN, YWHAH, YWHAQ, STAT1
